# Positive direct antiglobulin test

Organism: Homo sapiens
Source: Human Phenotype Ontology gene annotations

A positive result of the direct antiglobulin test (DAT), a method of demonstrating the presence of antibody or complement bound to red blood cell (RBC) membranes by the use of anti-human globulin to form a visible agglutination reaction.

Genes with this phenotype in their diseases (3):
- RHAG (Rh associated glycoprotein): Rh deficiency syndrome (ORPHA:71275, very frequent)
- RHCE (Rh blood group CcEe antigens): Rh deficiency syndrome (ORPHA:71275, very frequent)
- RHD (Rh blood group D antigen): Rh deficiency syndrome (ORPHA:71275, very frequent)

Identifier: HP:0032366
Parent terms: is a Anti-erythrocyte autoantibody positivity
